microRNA set: endocytosis involved in viral entry into host cell (GO:0075509)
Species: Mus musculus
Database: miEAA, GO Annotations indirect mature

microRNAs (2):
mmu-miR-1953, mmu-miR-15a-5p
